Gene set: Polydactyly
Species: Homo sapiens
Database: Enrichr library Rare Diseases AutoRIF Gene Lists
Set type: genes associated with a disease
Resource: https://amp.pharm.mssm.edu/geneshot/

Genes (113):
AHI1, AKT3, ALX4, ARL13B, ARL6, B9D1, BBS1, BBS10, BBS12, BBS2, BBS4, BBS5, BBS7, BBS9, BMP2, BMP4, BMP7, CANT1, CC2D2A, CD34, CEP290, CFAP418, CHAT, CILK1, COIL,
CPLANE1, DYNC2H1, DYNC2I1, DYNC2I2, EN2, ERG, ETV4, ETV5, EVC, EVC2, F2, FGF10, FGF2, FGF4, FGF8, FGFR2, GFAP, GLI1, GLI2, GLI3, GPC3, GREM1, HAND2, HOXA13, HOXD10,
HOXD11, HOXD12, HOXD13, HP, IDE, IFT122, IFT172, IFT43, IFT52, IFT80, IFT81, IFT88, IGF2, IHH, INPP5E, INTU, KIAA0586, KIF7, KY, LMBR1, MAL, MIPOL1, MKKS, MKS1, MSX1,
MSX2, MTOR, NEK1, NODAL, NPHP1, OFD1, PALM, PIK3CA, PIK3R2, PITX1, PKD2, PKHD1, PTCH1, PTEN, PTER, REN, RPGRIP1L, RUNX2, SAG, SALL1, SALL4, SDCCAG8, SHH, SMO, SOX10,
SOX9, SUFU, TBX5, TMEM231, TMEM67, TRIM32, TRIO, TTC21B, TTC8, TWIST1, WDR19, WDR35, WNT7A
